# abnormal tooth color

Organism: Mus musculus
Source: Mouse Genome Informatics, Mammalian Phenotype annotations of single-gene genotypes

anomaly in the color and shading of the teeth, which normally present in shades of white

Genes whose perturbation gives this phenotype (18):
- Foxn4 (forkhead box N4): Foxn4<em1(IMPC)Ccpcz>/Foxn4<+>
- Meis3 (Meis homeobox 3): Meis3<tm1b(EUCOMM)Hmgu>/Meis3<tm1b(EUCOMM)Hmgu>
- Chuk (conserved helix-loop-helix ubiquitous kinase): Chuk<em1(IMPC)Ccpcz>/Chuk<+>
- Vwde (von Willebrand factor D and EGF domains): Vwde<em1Iwto>/Vwde<em1Iwto> PMID:34957547
- Tppp3 (tubulin polymerization-promoting protein family member 3): Tppp3<em1(IMPC)Ccpcz>/Tppp3<+>
- Cobll1 (Cobl-like 1): Cobll1<em1(IMPC)Ccpcz>/Cobll1<em1(IMPC)Ccpcz>
- Nfe2l2 (nuclear factor, erythroid derived 2, like 2): Nfe2l2<tm1Ywk>/Nfe2l2<tm1Ywk> PMID:15210949
- Krtap9-5 (keratin associated protein 9-5): Krtap9-5<em1(IMPC)Ccpcz>/Krtap9-5<em1(IMPC)Ccpcz>
- Amelx (amelogenin, X-linked): Amelx<em1(IMPC)Ccpcz>/Y; Amelx<em1(IMPC)Ccpcz>/Amelx<em1(IMPC)Ccpcz>
- Itgb6 (integrin beta 6): Itgb6<em1(IMPC)Ccpcz>/Itgb6<em1(IMPC)Ccpcz>
- Cnnm4 (cyclin M4): Cnnm4<tm1a(EUCOMM)Wtsi>/Cnnm4<tm1a(EUCOMM)Wtsi> PMID:24339795
- Ca6 (carbonic anhydrase 6): Car6<em1(IMPC)Ccpcz>/Car6<em1(IMPC)Ccpcz>
- Sp6 (trans-acting transcription factor 6): Sp6<tm1.1Ibmm>/Sp6<tm1.1Ibmm> PMID:18297738
- Pabir2 (PABIR family member 2): Pabir2<em1(IMPC)Ccpcz>/Y; Pabir2<em1(IMPC)Ccpcz>/Pabir2<em1(IMPC)Ccpcz>
- Prss47 (serine protease 47): Prss47<em1(IMPC)Ccpcz>/Prss47<em1(IMPC)Ccpcz>
- Mmp20 (matrix metallopeptidase 20 (enamelysin)): Mmp20<em1(IMPC)Ccpcz>/Mmp20<em1(IMPC)Ccpcz>
- Trex1 (three prime repair exonuclease 1): Trex1<em1(IMPC)Ccpcz>/Trex1<em1(IMPC)Ccpcz>
- Klhl25 (kelch-like 25): Klhl25<m1Mhda>/?

Further genes annotated to more specific terms (20):
- Fam20a (FAM20A, golgi associated secretory pathway pseudokinase)
- Uros (uroporphyrinogen III synthase)
- Sparc (secreted acidic cysteine rich glycoprotein)
- Slc20a2 (solute carrier family 20, member 2)
- Rgsc615
- Nectin1 (nectin cell adhesion molecule 1)
- Amtn (amelotin)
- Rgsc448
- Rgsc268
- Tgfb1 (transforming growth factor, beta 1)
- Ambn (ameloblastin)
- Enam (enamelin)
- Rgsc1490
- Rgsc1371
- Nectin3 (nectin cell adhesion molecule 3)
- Rgsc1473
- Bnip2 (BCL2/adenovirus E1B interacting protein 2)
- Rgsc1460
- Rogdi (rogdi homolog)
- Peds1 (plasmanylethanolamine desaturase 1)

Identifier: MP:0013129
Synonyms: abnormal tooth colour
Parent terms: is a abnormal tooth morphology
Child terms with annotated genes: abnormal incisor color (21); erythrodontia (1)
